# HP_ABSENT_SPERM_AXONEME_CENTRAL_PAIR_COMPLEX

Organism: Homo sapiens
Source: MSigDB 2026.2.Hs, Human Phenotype Ontology

Absent sperm axoneme central pair complex. Absence of the central pair of microtubules in the sperm axoneme, thereby forming a 9+0 pattern instead of the normal 9+2 pattern. [PMID:31278745]

Members (7):
- AK7 (adenylate kinase 7)
- CFAP91 (cilia and flagella associated protein 91)
- FSIP2 (fibrous sheath interacting protein 2)
- QRICH2 (glutamine rich 2)
- SPEF2 (sperm flagellar and cilia associated 2)
- USP26 (ubiquitin specific peptidase 26)
- WDR19 (WD repeat domain 19)

Exact source: HP:0033525
